Organism: Homo sapiens
Source: miEAA, miRTarBase mature

microRNAs (18):
- hsa-miR-1277-5p
- hsa-miR-30b-5p
- hsa-miR-329-3p
- hsa-miR-3119
- hsa-miR-130b-3p
- hsa-miR-19b-3p
- hsa-miR-8485
- hsa-miR-215-5p
- hsa-miR-5011-5p
- hsa-miR-4789-5p
- hsa-miR-3941
- hsa-miR-377-3p
- hsa-miR-362-3p
- hsa-miR-4789-3p
- hsa-miR-603
- hsa-miR-192-5p
- hsa-miR-190a-3p
- hsa-miR-374a-5p

microRNA set: LRP8
